Organism: Drosophila melanogaster
Source: Gene Ontology annotations
Aspect: biological process
Evidence codes: IMP mutant phenotype

Genes annotated directly (1):
- Tl (Toll): involved in, IMP PMID:23865688

GO term: defense response to oomycetes
Reactions triggered in response to the presence of oomycetes that act to protect the cell or organism.
Identifier: GO:0002229
Parent terms: is a response to oomycetes; is a defense response
